Organism: Mus musculus
Source: DIANA-TarBase v9

Targets supported by HITS-CLIP (3):
- Lima1 (LIM domain and actin binding 1)
- Atg16l1 (autophagy related 16 like 1)
- Akap1 (A kinase anchor protein 1)

microRNA: mmu-miR-7234-3p
